protein localization to synapse
Bos taurus, Gene Ontology annotations

Any process in which a protein is transported to, and/or maintained at the synapse, the junction between a nerve fiber of one neuron and another neuron or muscle fiber or glial cell.

Identifier: GO:0035418
Synonyms: protein localisation to synapse
Parent terms: is a protein localization to cell junction
Child terms with annotated genes: protein localization to postsynapse (22); gephyrin clustering involved in postsynaptic density assembly (3); protein localization to presynapse (5)
Aspect: biological process
Evidence codes: IBA biological aspect of ancestor; IEA electronic annotation

Genes annotated directly (3):
- PCLO (piccolo presynaptic cytomatrix protein): involved in, IBA
- RIC1 (RIC1 homolog, RAB6A GEF complex partner 1): involved in, IBA
- STAU2 (staufen double-stranded RNA binding protein 2): involved in, IBA

Genes annotated directly: involved in, IEA (8):
BSN COLQ DAG1 DLG4 NLGN2 NPHS1 RELN SHANK1

Further genes annotated to more specific terms (26):
- C1QL3 (complement C1q like 3)
- HSPB1 (heat shock protein family B (small) member 1)
- ERBB2 (erb-b2 receptor tyrosine kinase 2)
- STX3 (syntaxin 3)
- SCRIB (scribble planar cell polarity protein)
- VWC2 (von Willebrand factor C domain containing 2)
- RAPSN (receptor associated protein of the synapse)
- NSG1 (neuronal vesicle trafficking associated 1)
- C1QL2 (complement C1q like 2)
- ZDHHC12 (zinc finger DHHC-type palmitoyltransferase 12)
- GRIP2 (glutamate receptor interacting protein 2)
- RAB11A (RAB11A, member RAS oncogene family)
- NRXN1 (neurexin 1)
- LHFPL4 (LHFPL tetraspan subfamily member 4)
- RAB8A (RAB8A, member RAS oncogene family)
- RAB27B (RAB27B, member RAS oncogene family)
- CACNG3 (calcium voltage-gated channel auxiliary subunit gamma 3)
- MAP1A (microtubule associated protein 1A)
- LRRC7 (leucine rich repeat containing 7)
- NETO2 (neuropilin and tolloid like 2)
- SACM1L (SAC1 like phosphatidylinositide phosphatase)
- CACNG7 (calcium voltage-gated channel auxiliary subunit gamma 7)
- NETO1 (neuropilin and tolloid like 1)
- DLG2 (discs large MAGUK scaffold protein 2)
- ERBIN (erbb2 interacting protein)
- CNIH3 (cornichon family AMPA receptor auxiliary protein 3)
